Goldberg-Shprintzen syndrome
Xenopus laevis, Alliance of Genome Resources disease annotations

A syndrome characterized by intellectual disability, specific facial gestalt and Hirschsprung's disease and that has material basis in homozygous mutation in the KIAA1279 gene on chromosome 10q21.1.

Identifier: DOID:0060481
Synonyms: Goldberg-Shprintzen megacolon syndrome; GOSHS; KIFBP-related disorder
Parent terms: is a autosomal recessive disease; is a Hirschsprung's disease; is a syndrome; is a Craniofacial Abnormalities
Evidence codes: IEA electronic annotation

Associated genes (1):
- kifbp.S (kinesin family binding protein S homeolog): implicated via orthology, IEA based on KIFBP (Hsa)
